# Toxic Shock Syndrome

Organism: Homo sapiens
Source: DisGeNET, all sources
Class: Disease or Syndrome

Score 0.3 or more (6):
- TNF (tumor necrosis factor)
- NOS2 (nitric oxide synthase 2)
- AQP1 (aquaporin 1 (Colton blood group))
- C5AR1 (complement C5a receptor 1)
- GC (GC vitamin D binding protein)
- HLA-DRA (major histocompatibility complex, class II, DR alpha)

Score 0.1 to 0.3 (10):
- A2M (alpha-2-macroglobulin)
- ADM (adrenomedullin)
- CCKBR (cholecystokinin B receptor)
- ELANE (elastase, neutrophil expressed)
- ENO2 (enolase 2)
- HMOX1 (heme oxygenase 1)
- MC2R (melanocortin 2 receptor)
- MIF (macrophage migration inhibitory factor)
- SELL (selectin L)
- TBXA2R (thromboxane A2 receptor)

Score below 0.1, mostly text-mined (45):
TST, SETBP1, SEA, IL10, IL17A, SLC9A6, CXCL8, MYD88, TRBV20OR9-2, ALB, CASR, CD40, EDNRB, EPHB2, FN1, FUT2, HLA-A, HSPG2, IFNG, IL1B, IL6, LAMA2, OXA1L, MAPK1, SAG,
CCL20, SYN1, TLR2, VEGFA, RAB7A, MYOM2, GSTO1, AGR2, SUMF2, TRBV28, TRBV3-1, IL23A, TREM1, CCL28, MAVS, RAB1B, GSTO2, PCSK9, RAB7B, TST1

UMLS: C0600327
